BEST1
Homo sapiens, miEAA, NPInter mature

microRNAs (13):
hsa-miR-122-3p, hsa-miR-147a, hsa-miR-148a-3p, hsa-miR-148b-3p, hsa-miR-152-3p, hsa-miR-1912-3p, hsa-miR-24-2-5p, hsa-miR-4294, hsa-miR-515-3p, hsa-miR-519e-3p, hsa-miR-581, hsa-miR-589-3p, hsa-miR-596
